GO term: regulation of IRE1-mediated unfolded protein response
Species: Homo sapiens
Database: Gene Ontology annotations
Description: Any process that modulates the frequency, rate or extent of the IRE1-mediated unfolded protein response.
Identifier: GO:1903894
Synonyms: regulation of endoplasmic reticulum unfolded protein response; IRE1 signaling; regulation of IRE1 branch of UPR; regulation of UPR signaling by IRE1 stress sensor
Parent terms: is a regulation of endoplasmic reticulum unfolded protein response
Regulates: regulates IRE1-mediated unfolded protein response
Child terms with annotated genes: negative regulation of IRE1-mediated unfolded protein response (6); positive regulation of IRE1-mediated unfolded protein response (8)
Aspect: biological process
Evidence codes: IBA biological aspect of ancestor; IDA direct assay; IEA electronic annotation; IMP mutant phenotype; TAS traceable author statement

Genes annotated directly (3):
- HSPA5 (heat shock protein family A (Hsp70) member 5): involved in, IDA PMID:19538957; TAS PMID:22934019
- FICD (FIC domain protein adenylyltransferase): involved in, IDA PMID:25601083; IBA; IEA
- COPS5 (COP9 signalosome subunit 5): involved in, IMP PMID:15234121

Further genes annotated to more specific terms (13):
AGR2 BAK1 BAX BBC3 BCL2L11 BFAR DAB2IP DDRGK1 DNAJB9 PTPN1 TMBIM6 TMEM33 UFL1
